Compound: CHLORQUINALDOL
Species: Homo sapiens
Database: DGIdb

Targets (4):
- GMNN (geminin DNA replication inhibitor): DTC
- AR (androgen receptor): DTC
- SMAD3 (SMAD family member 3): DTC
- HSPA5 (heat shock protein family A (Hsp70) member 5): DTC
